# Behcet syndrome

Organism: Homo sapiens
Source: miEAA, MNDR precursor

microRNAs (410):
hsa-mir-616, hsa-mir-487b, hsa-mir-297, hsa-mir-135b, hsa-mir-99b, hsa-mir-301a, hsa-mir-302a, hsa-mir-23a, hsa-mir-301b, hsa-mir-28, hsa-mir-598, hsa-mir-34a, hsa-mir-520h, hsa-mir-379, hsa-mir-1323, hsa-mir-603, hsa-mir-498, hsa-mir-525, hsa-mir-1275, hsa-mir-660, hsa-mir-190b, hsa-mir-675, hsa-mir-520f, hsa-mir-1202, hsa-mir-100,
hsa-mir-1245a, hsa-mir-571, hsa-mir-642b, hsa-mir-298, hsa-mir-632, hsa-mir-335, hsa-mir-1256, hsa-mir-365b, hsa-mir-542, hsa-mir-668, hsa-mir-20a, hsa-mir-671, hsa-mir-195, hsa-mir-494, hsa-mir-378b, hsa-mir-1909, hsa-mir-125a, hsa-mir-575, hsa-mir-27b, hsa-mir-944, hsa-mir-146b, hsa-mir-18a, hsa-mir-92b, hsa-mir-429, hsa-mir-323a,
hsa-mir-196b, hsa-mir-148a, hsa-mir-519b, hsa-mir-375, hsa-mir-647, hsa-mir-592, hsa-mir-526b, hsa-mir-302d, hsa-mir-532, hsa-mir-372, hsa-mir-20b, hsa-mir-182, hsa-mir-193b, hsa-mir-942, hsa-mir-500a, hsa-mir-411, hsa-mir-448, hsa-mir-655, hsa-mir-342, hsa-mir-3940, hsa-mir-339, hsa-mir-589, hsa-mir-582, hsa-mir-648, hsa-mir-635,
hsa-mir-369, hsa-mir-193a, hsa-mir-1915, hsa-mir-200b, hsa-mir-2110, hsa-mir-548c, hsa-mir-208b, hsa-mir-381, hsa-mir-1234, hsa-mir-628, hsa-mir-378e, hsa-mir-520a, hsa-mir-378i, hsa-mir-451a, hsa-mir-544b, hsa-mir-188, hsa-mir-30b, hsa-mir-29c, hsa-mir-1305, hsa-mir-130a, hsa-mir-663a, hsa-mir-520g, hsa-mir-132, hsa-mir-370, hsa-mir-216b,
hsa-mir-602, hsa-mir-204, hsa-mir-596, hsa-mir-1266, hsa-mir-127, hsa-mir-19a, hsa-mir-371a, hsa-mir-183, hsa-mir-330, hsa-mir-518f, hsa-mir-513b, hsa-mir-4257, hsa-mir-197, hsa-mir-324, hsa-mir-210, hsa-mir-181c, hsa-mir-338, hsa-mir-422a, hsa-mir-502, hsa-mir-147a, hsa-mir-503, hsa-mir-583, hsa-mir-215, hsa-mir-302e, hsa-mir-378c,
hsa-mir-4306, hsa-mir-154, hsa-mir-383, hsa-mir-99a, hsa-mir-630, hsa-mir-30a, hsa-mir-627, hsa-mir-15b, hsa-mir-373, hsa-mir-1297, hsa-mir-361, hsa-mir-378a, hsa-mir-384, hsa-mir-345, hsa-mir-487a, hsa-mir-149, hsa-mir-625, hsa-mir-363, hsa-mir-1229, hsa-mir-151a, hsa-mir-485, hsa-mir-561, hsa-mir-612, hsa-mir-621, hsa-mir-637,
hsa-mir-130b, hsa-mir-520c, hsa-mir-3186, hsa-mir-302f, hsa-mir-1296, hsa-mir-652, hsa-mir-501, hsa-let-7i, hsa-mir-595, hsa-mir-718, hsa-mir-29a, hsa-mir-144, hsa-mir-935, hsa-mir-517a, hsa-mir-143, hsa-mir-520d, hsa-mir-376c, hsa-mir-202, hsa-mir-636, hsa-mir-658, hsa-mir-216a, hsa-mir-574, hsa-mir-1286, hsa-mir-1236, hsa-mir-1299,
hsa-mir-208a, hsa-mir-1260a, hsa-mir-198, hsa-mir-590, hsa-mir-1180, hsa-mir-26b, hsa-mir-518c, hsa-mir-640, hsa-mir-362, hsa-mir-325, hsa-mir-497, hsa-mir-1207, hsa-mir-187, hsa-mir-552, hsa-mir-34c, hsa-mir-320e, hsa-mir-3148, hsa-mir-95, hsa-mir-544a, hsa-mir-506, hsa-mir-551a, hsa-mir-141, hsa-mir-520e, hsa-mir-320a, hsa-mir-199b,
hsa-mir-520b, hsa-mir-617, hsa-mir-328, hsa-mir-567, hsa-mir-449b, hsa-mir-296, hsa-mir-619, hsa-mir-523, hsa-mir-548b, hsa-mir-508, hsa-mir-708, hsa-mir-33b, hsa-mir-659, hsa-mir-610, hsa-mir-593, hsa-mir-126, hsa-mir-378g, hsa-mir-765, hsa-mir-513c, hsa-mir-1228, hsa-mir-1471, hsa-mir-1179, hsa-mir-223, hsa-mir-107, hsa-mir-96,
hsa-let-7e, hsa-mir-1273c, hsa-mir-25, hsa-mir-492, hsa-mir-181d, hsa-mir-1245b, hsa-mir-433, hsa-mir-622, hsa-mir-642a, hsa-mir-122, hsa-mir-570, hsa-mir-425, hsa-mir-599, hsa-mir-30e, hsa-mir-1181, hsa-mir-504, hsa-mir-633, hsa-mir-614, hsa-mir-452, hsa-mir-489, hsa-mir-1287, hsa-mir-184, hsa-mir-454, hsa-mir-18b, hsa-mir-650,
hsa-mir-491, hsa-mir-1224, hsa-mir-106a, hsa-mir-1227, hsa-mir-517c, hsa-mir-424, hsa-mir-519e, hsa-mir-200a, hsa-mir-27a, hsa-mir-557, hsa-mir-200c, hsa-mir-190a, hsa-mir-367, hsa-mir-410, hsa-mir-134, hsa-mir-654, hsa-mir-423, hsa-mir-490, hsa-mir-539, hsa-mir-326, hsa-mir-106b, hsa-mir-661, hsa-mir-519c, hsa-mir-600, hsa-mir-431,
hsa-mir-337, hsa-mir-608, hsa-mir-346, hsa-mir-331, hsa-mir-148b, hsa-mir-601, hsa-mir-629, hsa-mir-518b, hsa-mir-32, hsa-mir-185, hsa-mir-1231, hsa-mir-299, hsa-mir-1301, hsa-mir-409, hsa-mir-224, hsa-mir-302c, hsa-mir-222, hsa-mir-133b, hsa-mir-15a, hsa-mir-34b, hsa-mir-662, hsa-mir-145, hsa-mir-21, hsa-mir-500b, hsa-mir-1293,
hsa-mir-147b, hsa-mir-711, hsa-mir-221, hsa-mir-10b, hsa-mir-186, hsa-mir-214, hsa-mir-93, hsa-mir-518e, hsa-mir-377, hsa-mir-455, hsa-mir-98, hsa-mir-451b, hsa-mir-365a, hsa-mir-766, hsa-mir-449c, hsa-mir-484, hsa-mir-495, hsa-mir-191, hsa-mir-769, hsa-mir-192, hsa-mir-569, hsa-mir-302b, hsa-mir-323b, hsa-mir-663b, hsa-mir-499b,
hsa-mir-922, hsa-mir-3163, hsa-let-7g, hsa-mir-564, hsa-mir-17, hsa-mir-382, hsa-mir-1290, hsa-mir-760, hsa-mir-212, hsa-mir-1827, hsa-mir-340, hsa-mir-23b, hsa-mir-873, hsa-mir-577, hsa-mir-1246, hsa-mir-483, hsa-mir-3151, hsa-mir-591, hsa-mir-744, hsa-mir-151b, hsa-mir-499a, hsa-mir-510, hsa-mir-421, hsa-mir-378h, hsa-mir-152,
hsa-mir-374b, hsa-mir-1249, hsa-mir-584, hsa-mir-31, hsa-mir-1271, hsa-mir-641, hsa-mir-527, hsa-mir-1247, hsa-mir-137, hsa-mir-493, hsa-mir-758, hsa-let-7d, hsa-mir-624, hsa-mir-2861, hsa-mir-1322, hsa-mir-938, hsa-mir-300, hsa-mir-211, hsa-mir-505, hsa-mir-646, hsa-mir-507, hsa-mir-205, hsa-mir-432, hsa-mir-10a, hsa-mir-519d,
hsa-mir-449a, hsa-mir-139, hsa-mir-638, hsa-mir-142, hsa-mir-572, hsa-mir-545, hsa-mir-1303, hsa-mir-217, hsa-mir-33a, hsa-mir-378f, hsa-mir-615, hsa-mir-767, hsa-mir-22, hsa-mir-374a, hsa-mir-450b, hsa-mir-885, hsa-mir-657, hsa-mir-140, hsa-mir-1258, hsa-mir-488, hsa-mir-376b, hsa-mir-3196, hsa-mir-150, hsa-mir-136, hsa-mir-524,
hsa-mir-605, hsa-mir-611, hsa-mir-522, hsa-mir-2355, hsa-mir-511, hsa-mir-30d, hsa-mir-1183, hsa-mir-874, hsa-mir-1469, hsa-mir-933
